Splat_378, allen brain
Homo sapiens, Human Reference Atlas ASCT+B tables

Located in: brain
Organ: allen brain
References: Siletti, Kimberly et al. 2022. "Transcriptomic diversity of cell types across the adult human brain." bioRxiv. https://doi.org/10.1101/2022.10.12.511898; https://doi.org/10.1101/2022.10.12.511898

Gene markers (2):
ISL1, ONECUT1
